transcription regulator inhibitor activity
Danio rerio, Gene Ontology annotations

A molecular function regulator that inhibits the activity of a transcription regulator via direct binding and/or post-translational modification.

Identifier: GO:0140416
Parent terms: is a molecular function inhibitor activity
Aspect: molecular function
Evidence codes: IBA biological aspect of ancestor

Genes annotated directly: enables, IBA (6):
nfkbil1, pias2, pias4a, pias4b, smad6a, tsc22d3
